Structure: cochlear nucleus
Species: Mus musculus
Database: Alliance of Genome Resources curated wild-type expression
Identifier: EMAPA:35248
Parent terms: is a brainstem nucleus; part of pons
Child terms with annotated genes: dorsal cochlear nucleus (25); ventral cochlear nucleus (9)
Aspect: anatomical structure

Genes expressed here (40):
- Adam11 (a disintegrin and metallopeptidase domain 11): (TS28, RNA in situ) PMID:12088751
- Adcy1 (adenylate cyclase 1): (TS28, RNA in situ) PMID:15844169
- Adcy8 (adenylate cyclase 8): (TS28, RNA in situ) PMID:15844169
- Atg4b (autophagy related 4B, cysteine peptidase): (TS28, RT-PCR) PMID:26235979
- Atg5 (autophagy related 5): (TS28, RT-PCR) PMID:26235979
- Atoh1 (atonal bHLH transcription factor 1): (TS24, knock-in reporter) PMID:16202707; (TS26, knock-in reporter) PMID:16202707; 2 more
- Axl (AXL receptor tyrosine kinase): (TS28, knock-in reporter)
- Barhl1 (BarH like homeobox 1): (TS26, RNA in situ) PMID:18212062
- Becn1 (beclin 1, autophagy related): (TS28, RT-PCR) PMID:26235979
- C1ql1 (complement component 1, q subcomponent-like 1): (TS28, RNA in situ) PMID:20525073
- Cntn6 (contactin 6): (TS27, RNA in situ) PMID:10717476; (TS28, RNA in situ) PMID:10717476
- Cul5 (cullin 5): (TS28, knock-in reporter) PMID:30269386; (TS27, knock-in reporter) PMID:30269386
- Cygb (cytoglobin): (TS28, RNA in situ) PMID:16899760
- Fam3c (FAM3 metabolism regulating signaling molecule C): (TS28, immunohistochemistry) PMID:27256505
- Flt3 (FMS-like tyrosine kinase 3): (TS28, RNA in situ) PMID:7917833
- Fstl1 (follistatin-like 1): (TS28, RNA in situ) PMID:19595790
- Gfap (glial fibrillary acidic protein): (TS27, immunohistochemistry) PMID:16773660; (TS28, immunohistochemistry) PMID:20667107
- Gpr3 (G-protein coupled receptor 3): (TS28, knock-in reporter)
- H2-M3 (histocompatibility 2, M region locus 3): (TS28, RNA in situ) PMID:26040564
- Hapln4 (hyaluronan and proteoglycan link protein 4): (TS28, immunohistochemistry) PMID:14550776; (TS28, RNA in situ) PMID:14550776
- Hspb8 (heat shock protein family B (small) member 8): (TS28, RNA in situ) PMID:22213583
- Kirrel3 (kirre like nephrin family adhesion molecule 3): (TS28, RNA in situ) PMID:15908127; (TS27, RNA in situ) PMID:15908127; 1 more
- Lingo1 (leucine rich repeat and Ig domain containing 1): (TS28, immunohistochemistry) PMID:18186492; (TS27, immunohistochemistry) PMID:18186492; 1 more
- Lnx1 (ligand of numb-protein X 1): (TS28, RNA in situ) PMID:11922143
- Lrrk2 (leucine-rich repeat kinase 2): (TS28, RNA in situ) PMID:20403420
- Map2 (microtubule-associated protein 2): (TS26, immunohistochemistry) PMID:22101279
- Mpl (Mpl proto-oncogene, thrombopoietin receptor): (TS28, immunohistochemistry) PMID:20667107; (TS26, immunohistochemistry) PMID:20667107
- Naa25 (N(alpha)-acetyltransferase 25, NatB auxiliary subunit): (TS26, immunohistochemistry) PMID:22101279
- Plxna1 (plexin A1): (TS24, RNA in situ) PMID:11241833
- Ptprd (protein tyrosine phosphatase receptor type D): (TS28, immunohistochemistry) PMID:27026654
- Reln (reelin): (TS27, RNA in situ) PMID:9182958
- Rgs2 (regulator of G-protein signaling 2): (TS28, knock-in reporter)
- Rtn4r (reticulon 4 receptor): (TS28, RNA in situ) PMID:14664809
- Rtn4rl1 (reticulon 4 receptor-like 1): (TS28, RNA in situ) PMID:14664809
- Rtn4rl2 (reticulon 4 receptor-like 2): (TS28, RNA in situ) PMID:14664809
- Scrt2 (scratch family zinc finger 2): (TS28, RNA in situ) PMID:16773660; (TS27, RNA in situ) PMID:16773660
- Slc17a5 (solute carrier family 17 (anion/sugar transporter), member 5): (TS28, immunohistochemistry) PMID:16023578
- Sv2a (synaptic vesicle glycoprotein 2a): (TS28, immunohistochemistry) PMID:23937191; (TS26, immunohistochemistry) PMID:23937191; 2 more
- Tnk2 (tyrosine kinase, non-receptor, 2): (TS27, RNA in situ) PMID:16750431; (TS28, RNA in situ) PMID:16750431
- Tspan5 (tetraspanin 5): (TS27, RNA in situ) PMID:11472858; (TS28, RNA in situ) PMID:11472858

Further genes annotated to more specific terms (24):
- Gpr155 (G protein-coupled receptor 155)
- Rorb (RAR-related orphan receptor beta)
- Plagl1 (pleiomorphic adenoma gene-like 1)
- Pvalb (parvalbumin)
- Wdpcp (WD repeat containing planar cell polarity effector)
- Nkx1-2 (NK1 homeobox 2)
- Efna2 (ephrin A2)
- Cbln1 (cerebellin 1 precursor protein)
- Rora (RAR-related orphan receptor alpha)
- Gpr26 (G protein-coupled receptor 26)
- Prkcd (protein kinase C, delta)
- Cdh12 (cadherin 12)
- Ostf1 (osteoclast stimulating factor 1)
- Cdh22 (cadherin 22)
- Tafa1 (TAFA chemokine like family member 1)
- Efna5 (ephrin A5)
- Cbln3 (cerebellin 3 precursor protein)
- Calb1 (calbindin 1)
- Bsg (basigin)
- Prmt8 (protein arginine N-methyltransferase 8)
- Lsamp (limbic system-associated membrane protein)
- Stx12 (syntaxin 12)
- Foxb1 (forkhead box B1)
- Cbln4 (cerebellin 4 precursor protein)
